familial adult myoclonic epilepsy 4
Rattus norvegicus, Alliance of Genome Resources disease annotations

A familial adult myoclonic epilepsy that has material basis in heterozygous mutation in the YEATS2 gene on chromosome 3q27.1.

Identifier: DOID:0111693
Synonyms: FAME4; familial cortical myoclonic tremor and epilepsy 4; familial cortical myoclonic tremor with epilepsy 4; FCMTE4; YEATS2-RELATED CONDITION
Parent terms: is a autosomal dominant disease; is a familial adult myoclonic epilepsy
Evidence codes: IEA electronic annotation

Associated genes (1):
- Yeats2 (YEATS domain containing 2): implicated via orthology, IEA based on YEATS2 (Hsa), Yeats2 (Dme)
